Organism: Homo sapiens
Source: Harmonizome dataset PFOCR Pathway Figure Associations 2024
Set type: pathway
Association: protein-pathway associations extracted from figures in published literature
Measurement: association by literature curation

Genes (7):
- IGF1 (insulin like growth factor 1)
- CD28 (CD28 molecule)
- IGFBP3 (insulin like growth factor binding protein 3)
- MTOR (mechanistic target of rapamycin kinase)
- ATM (ATM serine/threonine kinase)
- XPC (XPC complex subunit, DNA damage recognition and repair factor)
- BAX (BCL2 associated X, apoptosis regulator)

Gene list: PMC2937064__F4
Reactive oxygen species, UV light or other genotoxic stresses, that induce DNA damage, principally, double-stranded breaks, is detected by the MRE11-RAD50-NBS1 complex, which in turn activates ATM (Pathway Figure Optical Character Recognition, )
Study: PMC2937064
Link: https://pfocr.wikipathways.org/figures/PMC2937064__F4.html
